Organism: Xenopus tropicalis
Source: Gene Ontology annotations
Aspect: biological process
Evidence codes: IBA biological aspect of ancestor; IEA electronic annotation; ISS sequence or structural similarity

Genes annotated directly (6):
- cenpe (centromere protein E): acts upstream of or within, IEA
- aspm: acts upstream of or within, IEA
- ckap5 (cytoskeleton associated protein 5): acts upstream of or within, IEA
- knstrn (kinetochore localized astrin (SPAG5) binding protein): acts upstream of or within, IEA | involved in, IBA
- ntmt1 (N-terminal Xaa-Pro-Lys N-methyltransferase 1): acts upstream of or within, ISS | involved in, IBA
- kiz (kizuna centrosomal protein): acts upstream of or within, IEA | involved in, IBA

Genes annotated directly: involved in, IBA (4):
dennd1b LOC116407067 rgs14 trim36

Further genes annotated to more specific terms (76):
- LOC100488859 (HAUS augmin-like complex subunit 3)
- tacc2 (transforming, acidic coiled-coil containing protein 2)
- racgap1 (Rac GTPase activating protein 1)
- kif21a (kinesin family member 21A)
- tpx2 (TPX2, microtubule-associated)
- haus4 (HAUS augmin like complex subunit 4)
- map10 (microtubule associated protein 10)
- cdca9 (cell division cycle associated 9)
- tacc1 (transforming, acidic coiled-coil containing protein 1)
- kif20b (kinesin family member 20B)
- kif11 (kinesin family member 11)
- racgap1.2 (Rac GTPase activating protein 1 gene2)
- spice1
- sac3d1 (SAC3 domain containing 1)
- clasp1 (cytoplasmic linker associated protein 1)
- tubgcp2 (tubulin gamma complex component 2)
- bccip (BRCA2 and CDKN1A interacting protein)
- wdr62 (WD repeat domain 62)
- vcp (valosin containing protein)
- cep126 (centrosomal protein 126)
- plk3 (polo-like kinase 3)
- mapre3 (microtubule associated protein RP/EB family member 3)
- pcnt (pericentrin)
- arhgef10 (Rho guanine nucleotide exchange factor 10)
- afg2b (AFG2 AAA ATPase homolog B)
- dctn6 (dynactin subunit 6)
- kash5 (KASH domain containing 5)
- incenp (inner centromere protein)
- ppp2r1b (protein phosphatase 2 regulatory subunit A, beta)
- kif4a (kinesin family member 4A)
- prc1 (protein regulator of cytokinesis 1)
- haus6 (HAUS augmin like complex subunit 6)
- map9 (microtubule associated protein 9)
- mzt1
- mapre1 (microtubule associated protein RP/EB family member 1)
- spast (spastin)
- kif7 (kinesin family member 7)
- haus2 (HAUS augmin like complex subunit 2)
- mapre2 (microtubule associated protein RP/EB family member 2)
- spc25 (SPC25, NDC80 kinetochore complex component)
- tubgcp4 (tubulin gamma complex component 4)
- plk5 (polo like kinase 5 (inactive))
- stil (STIL, centriolar assembly protein)
- aurka (aurora kinase A)
- efhc1 (EF-hand domain (C-terminal) containing 1)
- nek2 (NIMA related kinase 2)
- plk1 (polo like kinase 1)
- kif23 (kinesin family member 23)
- haus7 (HAUS augmin like complex subunit 7)
- tacc3 (transforming acidic coiled-coil containing protein 3)
- haus5 (HAUS augmin like complex subunit 5)
- birc5 (baculoviral IAP repeat containing 5)
- prc1.2 (protein regulator of cytokinesis 1, gene 2)
- ptpa (protein phosphatase 2 phosphatase activator)
- dlgap5 (discs large homolog associated protein 5)
- abraxas1 (abraxas 1, BRCA1 A complex subunit)
- tubgcp6 (tubulin gamma complex component 6)
- kif21b (kinesin family member 21B)
- kif27 (kinesin family member 27)
- haus3 (HAUS augmin like complex subunit 3 gene 1)
- katnal2 (katanin p60 subunit A-like 2)
- aurkb (aurora kinase B)
- plk2 (polo-like kinase 2)
- haus1 (HAUS augmin like complex subunit 1)
- tubg1 (tubulin gamma 1)
- abraxas2 (abraxas 2, BRISC complex subunit)
- ndc80 (NDC80 kinetochore complex component)
- tubgcp3 (tubulin gamma complex component 3)
- lzts2 (leucine zipper, putative tumor suppressor 2)
- kif3b (kinesin family member 3B)
- LOC100494653 (chromosome-associated kinesin KIF4-like)
- znf207 (zinc finger protein 207)
- cenph (centromere protein H)
- birc5l (baculoviral IAP repeat-containing 5 like)
- ppp2r1a (protein phosphatase 2 regulatory subunit A, alpha)
- tubgcp5 (tubulin gamma complex component 5)

GO term: spindle organization
A process that is carried out at the cellular level which results in the assembly, arrangement of constituent parts, or disassembly of the spindle, the array of microtubules and associated molecules that forms between opposite poles of a eukaryotic cell during DNA segregation and serves to move the duplicated chromosomes apart.
Identifier: GO:0007051
Synonyms: spindle organisation
Parent terms: is a microtubule cytoskeleton organization; is a cell cycle process
Child terms with annotated genes: meiotic spindle organization (4); mitotic spindle organization (52); astral microtubule organization (3); spindle assembly (47); spindle disassembly (3); spindle elongation (16)
